GO term: inositol-1,3,4,6-tetrakisphosphate 5-kinase activity
Species: Caenorhabditis elegans
Database: Gene Ontology annotations
Description: Catalysis of the reaction: 1D-myo-inositol 1,3,4,6-tetrakisphosphate + ATP = 1D-myo-inositol 1,3,4,5,6-pentakisphosphate + ADP + H+.
Identifier: GO:0047326
Synonyms: inositol 1,3,4,6-tetrakisphosphate 5-kinase activity
Parent terms: is a inositol tetrakisphosphate kinase activity
Aspect: molecular function
Evidence codes: IEA electronic annotation

Genes annotated directly (1):
- ipmk-1 (Kinase): enables, IEA
